Relations of Homo sapiens AGGF1 in curated interaction databases, through Pathway Commons

AGGF1 interacts with ADAMTS13 (BioGRID) [PMID 33961781]; BLOC1S6 (IntAct/BioGRID/HPRD) [PMID 16189514, 33961781]; C1QTNF8 (BioGRID) [PMID 33961781]; C2CD4B (BioGRID) [PMID 33961781]; CCDC71 (BioGRID) [PMID 33961781]; CCDC85B (IntAct/BioGRID/HPRD) [PMID 16189514]; CENPQ (BioGRID) [PMID 33961781]; CHAT (IntAct) [PMID 32814053]; CHERP (IntAct/BioGRID) [PMID 22365833]; CHM (IntAct) [PMID 19615732]; COIL (BioGRID) [PMID 34079125]; COP1 (IntAct/BioGRID) [PMID 28514442, 33961781, 37689310]; COQ3 (BioGRID) [PMID 33961781]; DHX15 (IntAct/BioGRID) [PMID 32296183]; DYNLL1 (IntAct/BioGRID) [PMID 20360068, 33961781, 35271311]; DYNLL2 (BioGRID) [PMID 33961781, 35271311]; ECT2 (BioGRID) [PMID 22990118]; EML3 (BioGRID) [PMID 33961781]; ENTHD1 (BioGRID) [PMID 33961781]; FAM9C (BioGRID) [PMID 33961781]; FBXO28 (IntAct/BioGRID) [PMID 32296183]; FGFR3 (IntAct) [PMID 32814053]; FOXK1 (IntAct/BioGRID) [PMID 25609649]; FTSJ3 (BioGRID) [PMID 33961781]; GSN (IntAct) [PMID 32814053].
AGGF1 interacts with IDH1 (IntAct/BioGRID) [PMID 27229929]; IKBIP (IntAct/BioGRID) [PMID 28514442]; KXD1 (BioGRID) [PMID 33961781]; LMNB1 (BioGRID) [PMID 34079125]; MAB21L3 (IntAct/BioGRID) [PMID 25416956, 31515488, 32296183]; MCRS1 (IntAct/BioGRID) [PMID 32296183]; MDM2 (BioGRID) [PMID 33069768]; MOV10 (BioGRID) [PMID 22658674]; MST1R (IntAct/BioGRID) [PMID 35384245]; MYO1C (IntAct/BioGRID) [PMID 26496610]; NABP1 (IntAct/BioGRID) [PMID 26496610]; NXF1 (BioGRID) [PMID 22658674]; OPTN (IntAct) [PMID 32814053]; PARD6B (IntAct/BioGRID) [PMID 26496610]; PECAM1 (IntAct) [PMID 32814053]; PRNP (BioGRID) [PMID 36543142]; RAE1 (IntAct/BioGRID) [PMID 19615732, 26186194, 28514442, 33961781]; RAMP1 (BioGRID) [PMID 33961781]; SCGN (IntAct/BioGRID) [PMID 26186194, 28514442, 33961781]; SF3A2 (IntAct/BioGRID) [PMID 17332742]; SIKE1 (IntAct/BioGRID) [PMID 26496610]; SLC35G1 (BioGRID) [PMID 33961781]; SLU7 (BioGRID) [PMID 33961781]; SNRNP40 (BioGRID) [PMID 37689310]; SNRPC (IntAct/BioGRID) [PMID 22365833].
AGGF1 interacts with STK11 (BioGRID) [PMID 33961781]; TNFSF12 (BIND/HPRD) [PMID 14961121]; TOE1 (IntAct/BioGRID) [PMID 22365833]; TOR1AIP1 (IntAct) [PMID 32814053]; TP53 (BioGRID) [PMID 33069768]; UPF3A (IntAct/BioGRID) [PMID 28514442, 33961781]; VIM (IntAct) [PMID 32814053]; XRCC3 (IntAct/BioGRID) [PMID 26496610]; YAF2 (IntAct/BioGRID) [PMID 28514442, 33961781]; YEATS4 (IntAct/BioGRID) [PMID 26186194, 28514442]; ZBTB44 (BioGRID) [PMID 33961781]; ZC4H2 (IntAct/BioGRID) [PMID 26186194, 28514442, 33961781]; ZNF408 (IntAct/BioGRID) [PMID 28514442]; ZNF414 (IntAct/BioGRID) [PMID 28514442, 33961781]; ZNF785 (IntAct/BioGRID) [PMID 28514442].